Streptomyces anulatus: curated Gene Ontology annotations
Source: UniProt-GOA
Evidence codes: EXP inferred from experiment; ISS sequence or structural similarity

2-oxoglutarate-dependent dioxygenase activity (molecular function, GO:0016706)
- ectD (Ectoine dioxygenase): enables, ISS

copalyl diphosphate synthase activity (molecular function, GO:0050559)
- rmnB (Copalyl diphosphate synthase): enables, ISS

iron ion binding (molecular function, GO:0005506)
- ectD: enables, ISS

ectoine catabolic process (biological process, GO:0042400)
- ectD: involved in, ISS

cytoplasm (cellular component, GO:0005737)
- acmA (3-hydroxy-4-methylanthranilate adenylyltransferase): located in, EXP PMID:10212227
